Organism: Homo sapiens
Source: miEAA, miRTarBase mature

microRNAs (69):
- hsa-miR-3924
- hsa-miR-33a-3p
- hsa-miR-6817-3p
- hsa-miR-642b-3p
- hsa-miR-642a-3p
- hsa-miR-557
- hsa-miR-3680-3p
- hsa-miR-6796-3p
- hsa-miR-26a-5p
- hsa-miR-6728-3p
- hsa-miR-5093
- hsa-miR-9-3p
- hsa-miR-6791-3p
- hsa-miR-485-5p
- hsa-miR-129-5p
- hsa-miR-4496
- hsa-miR-656-3p
- hsa-miR-6800-3p
- hsa-miR-1297
- hsa-miR-3183
- hsa-miR-3194-3p
- hsa-miR-5697
- hsa-miR-6747-3p
- hsa-miR-7111-3p
- hsa-miR-4799-5p
- hsa-miR-646
- hsa-miR-2467-5p
- hsa-miR-4716-5p
- hsa-miR-4465
- hsa-miR-6836-3p
- hsa-miR-8485
- hsa-miR-5001-3p
- hsa-miR-744-3p
- hsa-miR-6769b-3p
- hsa-miR-4663
- hsa-miR-4649-3p
- hsa-miR-7160-5p
- hsa-miR-324-5p
- hsa-miR-3117-5p
- hsa-miR-4422
- hsa-miR-888-3p
- hsa-miR-26b-5p
- hsa-miR-1207-3p
- hsa-miR-6730-3p
- hsa-miR-1976
- hsa-miR-483-3p
- hsa-miR-542-3p
- hsa-miR-4279
- hsa-miR-8068
- hsa-miR-6727-3p
- hsa-miR-450b-5p
- hsa-miR-4777-3p
- hsa-miR-4740-3p
- hsa-miR-4722-3p
- hsa-miR-1247-3p
- hsa-miR-628-5p
- hsa-miR-1206
- hsa-miR-3188
- hsa-miR-651-5p
- hsa-miR-4723-3p
- hsa-miR-6829-3p
- hsa-miR-3975
- hsa-miR-4504
- hsa-miR-6884-5p
- hsa-miR-6778-3p
- hsa-miR-507
- hsa-miR-8077
- hsa-miR-6835-3p
- hsa-miR-203a-3p

microRNA set: KIAA0408
